Relations of Homo sapiens CPLX2 in curated interaction databases, through Pathway Commons

CPLX2 interacts with ANKRD13C (IntAct/BioGRID) [PMID 28514442, 33961781]; APP (BioGRID) [PMID 21832049]; CDK11A (HPRD) [PMID 11980906]; CPLX1 (IntAct/BioGRID) [PMID 28514442, 33961781]; DEGS1 (IntAct/BioGRID) [PMID 28514442, 33961781]; DHX16 (BioGRID) [PMID 33961781]; ETS1 (IntAct) [PMID 20195357]; INF2 (BioGRID) [PMID 33961781]; MYG1 (IntAct/BioGRID) [PMID 32296183]; NDRG4 (IntAct/BioGRID) [PMID 32296183]; PBX3 (IntAct/BioGRID) [PMID 32296183]; PCBD1 (IntAct) [PMID 20195357]; PHF6 (BioGRID) [PMID 33961781]; PPFIBP1 (BioGRID) [PMID 33961781]; PRNP (IntAct/BioGRID) [PMID 29791485]; RAP1A (IntAct/BioGRID) [PMID 28514442, 33961781]; SCCPDH (IntAct/BioGRID) [PMID 28514442, 33961781]; SNAP25 (IntAct) [PMID 30610939]; SRP54 (BioGRID) [PMID 33961781]; SRSF2 (HPRD) [PMID 11683997]; STX1A (BioGRID/HPRD) [PMID 10449403, 12200427]; STX2 (HPRD) [PMID 10777504]; STX3 (HPRD) [PMID 8824312]; STXBP5L (BioGRID) [PMID 25002582]; TSFM (IntAct/BioGRID) [PMID 32296183].
CPLX2 interacts with VAMP2 (HPRD) [PMID 12200427]; WASHC2A (IntAct/BioGRID) [PMID 28514442]; ZGPAT (BioGRID) [PMID 33961781]; ZRANB1 (BioGRID) [PMID 35944360].
CPLX2 is in a complex with SNAP25 (CORUM) [PMID 7553862]; STX1A (CORUM) [PMID 7553862]; VAMP2 (CORUM) [PMID 7553862].